Relations of Homo sapiens OVCH2 in MSigDB transcription factor motif sets, through Pathway Commons

OVCH2 has its expression controlled by HNF1A.